phosphoribosylanthranilate isomerase activity
Aspergillus nidulans FGSC A4, Gene Ontology annotations

Catalysis of the reaction: N-(5-phospho-beta-D-ribosyl)anthranilate = 1-(2-carboxyphenylamino)-1-deoxy-D-ribulose 5-phosphate.

Identifier: GO:0004640
Parent terms: is a intramolecular oxidoreductase activity, interconverting aldoses and ketoses
Aspect: molecular function
Evidence codes: IEA electronic annotation

Genes annotated directly (1):
- trpC (bifunctional anthranilate synthase/indole-3-glycerol-phosphate synthase): enables, IEA
